Gene set: OAS3
Species: Homo sapiens
Database: Harmonizome dataset Pathway Commons Protein-Protein Interactions
Description: 2'-5'-oligoadenylate synthetase 3, 100kDa. This gene encodes an enzyme included in the 2', 5' oligoadenylate synthase family. This enzyme is induced by interferons and catalyzes the 2', 5' oligomers of adenosine in order to bind and activate RNase L. This enzyme family plays a significant role in the inhibition of cellular protein synthesis and viral infection resistance. [provided by RefSeq, Jul 2008] (NCBI Entrez Gene Database, 4940)
Link: http://www.ncbi.nlm.nih.gov/gene/4940
Set type: interacting protein
Association: protein-protein associations from low-throughput or high-throughput protein-protein interaction data
Measurement: association by data aggregation

Genes (26):
TOP1, SUMO2, LYAR, PABPC4, STAT1, ZNF622, UBE4A, GTPBP4, DHX30, PPM1G, H1-2, HNF4A, HECTD3, RIGI, MAVS, IFRD2, BAG6, TRAF2, RIPK2, PDS5A, TRAF6, GNL3, CHMP1A, EIF6, UBC,
FTSJ3
